positive regulation of lipophagy
Gallus gallus, Gene Ontology annotations

Any process that activates or increases the frequency, rate or extent of lipophagy.

Identifier: GO:1904504
Synonyms: up regulation of lipophagy; up-regulation of lipophagy; upregulation of lipophagy
Parent terms: is a positive regulation of macroautophagy; is a regulation of lipophagy
Regulates: positively regulates lipophagy
Aspect: biological process
Evidence codes: IEA electronic annotation

Genes annotated directly (2):
- A0A8V0YDX3: involved in, IEA
- HTT (huntingtin): involved in, IEA
